Gene list: Diabetic retinopathy
Species: Homo sapiens
Database: Enrichr library Jensen DISEASES
Set type: genes associated with a disease
Resource: http://diseases.jensenlab.org/

Genes (38):
IL6, REN, AKT1, ANGPT2, IGSF21, KDR, TNF, VCAM1, VEGFA, PGF, ASXL3, HBA2, ACE, TGFB2, ICAM1, SERPINF1, TCAP, CDH5, ANGPT1, CLDN5, FLT1, NOS3, ALB, HBA1, CRYAA,
TGFB1, CCN2, RHO, OCLN, SST, EPO, FGF2, VWF, EDN1, INS, IGF1, SERPINE1, AKR1B1
